Organism: Arabidopsis thaliana
Source: AGRIS AtRegNet (part 4 of 4)

DAP-seq targets, PMID 27203113, continued:
AT3G15220, SRX, AT3G22550, AT2G15300, LCR66, GATA6, CLF, AT1G50070, HSFA8, AT3G16070, AT1G02470, TIL2, AT2G34835, AT2G16535, GA20OX4, GHR1, AT3G48235, PAD3, AT5G28285, AT2G25100, CID11, AT3G52765, LSU2, AT1G24600, AT4G06648,
AT3G43250, CAX6, AT3G01175, KCS5, EBS, AT1G51645, AT3G25577, AT2G35420, VGDH1, AT3G22270, UAH, AT5G35526, PTAC16, FBH2, AT5G19670, AT1G72760, RTM2, TBL38, AT5G41765, AT3G49910, AT5G42850, AT1G66130, AT5G45540, AT3G21570, AT2G46850,
LCR6, AT1G14455, AT5G39230, AT5G47070, AT1G23230, AT2G17830, G18F, AT3G19508, AT1G29840, CNGC13, RLP30, AT3G53990, AT4G12370, AT5G56040, AT5G60170, AT1G67470, AT3G53190, AT3G05193, AT5G35160, AT1G67250, TBL43, AT1G09170, AT2G33190, AT2G35390, AT2G31902,
AT3G46720, EMB3123, AT1G10652, AT2G07981, AT5G54090, CPK20, EB1C, CDPMEK, UGT73C7, AT1G51810, AT3G23190, AT5G61710, AT5G07140, AT5G13590, AT2G15325, AT1G30757, PRN, AT2G24360, GTR2, APRL6, MSS3, AT1G12570, PPX2, AT5G06010, SK13,
AT1G55210, AT3G28780, AT1G28720, AT5G31770, AT5G42210, CYP91A2, AT2G28080, RPS4, AT5G59230, AT5G67140, HMGB5, TPPI, AT1G26900, PEX19-2, CID9, AT2G28270, AT4G21620, AT3G11280, AT4G19150, CLPP4, AT1G09660, AT1G75760, AT2G24060, AT3G10680, AT1G10980,
AT4G04635, AT2G10800, AKR4C10, AT1G10190, AT3G66654, PRA7, AT2G36350, AT4G19130, ACO2, AT2G32130, AGL52, AT2G44930, AT2G34000, WOX14, AT2G20270, PTAC5, AT5G10620, AT3G24580, AT2G38255, SDD1, MLO2, AT3G09330, AT5G67460, FMO GS-OX2, AT5G15010,
AT3G13800, CYC1BAT, AT5G61340, AT3G49030, AT1G06270, PLDDELTA, AT3G59230, AT3G16370, AT5G35805, MEE51, AT2G36700, AT4G39810, AT2G14605, ALE1, AT5G13610, AT1G23440, SK1, AT1G29320, REV3, AGF1, AT1G62045, CYP71B21, AT5G60710, SPPL5, AT2G31440,
AT1G71680, GEX3, AT1G08890, AT5G02740, U1A, AT5G15750, AGP41, UBQ10, ETC1, CBL2, ACBP6, NAC095, AT1G13195, AT2G44120, AT4G32780, AT1G75090, DEK1, AT2G29790, CLC-C, GGPS2, PIP5K9, AT2G43180, AT2G12475, AT3G26010, G3Pp3,
AT2G17630, AT3G43950, CSTF64, AT4G21910, AT1G17960, AT1G56060, AT2G16010, AT2G39300, AT3G57950, AT1G49750, AT5G51180, AT5G40250, MIF2, NRT1.1, PDLP7, ABCA8, AT4G28370, IRX15, AT3G48080, AT3G18957, AT3G20966, AT1G31310, AT3G19610, SBT5.4, AT1G60590,
AT1G66220, NET1C, ATRBP45C, TAF11, AT2G15765, AT3G59540, RPL21C, SCN1, AT1G62120, PHB4, AT3G28020, AT5G31355, AT5G46900, AT1G11915, YUC5, AT1G43020, MYB101, AT4G34560, AT5G35935, AT2G05970, AT2G23830, AT3G20990, AT3G57210, AT5G57670, PRK3,
ORP4A, AT2G07360, AT3G50780, PMT1, AT5G63941, AT3G01060, LHW, AT2G45610, VATG3, UGT73C6, AT5G14790, AT5G01030, AT2G18190, EMB2423, AT3G42835, AT1G35710, AT1G56540, AT2G34020, AT5G07740, AT4G06491, PWD, AT4G11990, AT4G28790, GPX2, APT4,
AT3G54000, MBD1, AT5G45520, AT1G19010, PDLP3, B160, MEE8, COL5, AT3G09700, AT1G62820, AMSH2, AT1G01830, EML1, AXR3, AT3G07195, AT4G06594, GDI1, AT2G14070, AT5G09463, DML3, SUE4, SGP1, AT3G09975, SWC2, AT5G35580,
AT1G69070, RGL3, GSO1, AT1G73130, PATL1, AT1G42703, AT4G10300, AT1G14300, AT2G41790, AT4G16920, AT5G53010, AT5G05880, AT3G45638, CYP76C3, AT1G27090, AT1G32390, PETC, RD21B, AT5G28890, AT2G32295, AT1G30660, AT1G02630, AT4G37620, ACBP3, AT5G59260,
AT4G07454, UBP14, MLO15, RPT5A, PAP1, AT4G00300, AT1G13410, UMAMIT36, AT2G35680, SMO1-1, GRF8, AT1G70970, RAD23D, IMS2, MIR171c, AT4G32370, RLP54, CB5LP, AT4G24910, NRAMP2, MIF3, CDR1, AT2G28720, AT3G26820, AT3G42886,
AT2G21480, NF-YB5, AT5G38350, DOR, DML2, NAT8, AT5G54365, VPS2.3, FRS10, MTPB1, AT3G43760, AT2G21640, AT1G30845, GORK, CYP81D3, ORC4, AT2G28725, PP2-B8, AT4G16162, AT2G45120, AT3G47800, AT1G11230, HDA7, LCR2, AT4G28397,
GPCR, AT2G39110, AT2G34930, AT1G56242, AT2G01010, AT2G16810, AT5G09450, AT5G25770, PIN7, LAG13, AT5G26190, AT1G70120, AT5G17350, AT5G17250, AT2G47970, PRK2A, AT1G67800, AT3G16600, AT1G70480, ATA1, AT2G28920, AT1G77260, UMAMIT37, AT5G05180, AT1G04350,
ELF4-L1, WOX13, PHT3;2, AT5G57070, AT5G62860, AT2G18180, SWAP70, AT1G62170, EXPA14, AT3G23310, AT5G64790, AT3G23360, AT1G30750, AT3G56280, ARLA1D, EMF1, BIO1, AT2G30310, AT5G28463, AT3G46910, NFU5, AT3G18950, AT5G44440, AT5G54910, CLC2,
AT5G56890, AT3G22340, AT4G14610, AT5G54010, ABCC12, AT5G39380, AT1G67520, AT3G51340, AT1G14518, AT3G51570, AT1G50630, AT3G04960, AT4G17360, CYP71, FAMT, AT3G61300, NLA, AT4G02250, AT5G38393, AT3G09375, YSL2, AT5G03020, AT5G66260, GRH1, AT5G43590,
AT1G65500, ENODL1, XTH9, COBL8, AT1G30880, AT1G78450, CuAO1, CYCD3;3, AT4G12870, OFP2, AT3G05350, AT5G23989, CYCD4;1, JAL31, LUL4, MIR838, NAT7, RLP43, UBC9, TRFL1, ATHB-15, AT3G45120, AT1G23570, AT5G45530, AT5G05670,
AT3G59250, AT1G35830, CRK13, AT3G14200, AT2G27420, AT2G36720, AT2G15580, AT3G23605, AT1G26797, AT4G19006, AT3G47650, SIP4, AT5G38386, AT2G03420, AT1G27270, HT1, NCED6, COL4, AT2G11850, NADP-ME2, AT2G36485, MEKK1, AT3G59730, AT4G24110, AT4G30993,
ATHXK4, AT1G25300, AT5G40410, AT1G61860, AT1G31380, AT3G31365, AT2G24560, AT3G26140, AT3G23660, AT1G23600, PEN2, AUG2, AT1G13230, MDO1, AT3G47940, HB25, CYP86C3, AT2G05430, AT5G31122, AT2G45530, SHS1, CXE18, AT3G57840, AT3G11780, AT1G48990,
VTC5, AT1G28860, SPL9, AT5G16220, AT4G33890, OFP17, AT2G20690, CPK26, AT3G47200, AT4G04380, ORP3C, MAF5, AT3G24690, AT4G34660, AT1G30350, AT2G46375, PLT2, RSH3, JMJD5, APK2A, AT5G39630, AT1G77550, AT3G53250, AT2G38790, AT3G47660,
AT1G65560, AT3G13830, CPN20, Cand8, BGAL5, AT1G28250, AT2G16340, AT2G32905, AT2G23680, AT3G02590, DCF, AT1G68810, AT5G49525, AT2G40120, MYA2, UBC17, AT3G03855, AT2G45840, UMAMIT30, AT3G53065, AT3G16350, AT3G11385, PAA2, AT4G34600, AT4G02160,
PAD1, AT4G25885, AT1G11572, AT5G28300, CRCK2, SUN2, ABCB20, AT4G24050, AT1G11990, AT1G76280, AT5G53380, LACS2, AT1G33640, AT1G03670, AT3G58330, AT1G22700, AT2G26695, AT5G14520, AT1G29080, AT3G07810, AT3G31317, sks14, AT2G15670, UGT76E1, CYP96A14P,
AT4G33780, INP1, AT1G63720, CLL2, AT2G25270, SKU5, AT1G43715, MCT1, AT5G45180, AT2G28590, AT4G10507, AT3G52510, AT3G55700, RCAR3, AT2G43255, EMB2758, MS2, AT4G37170, AT1G01540, AT5G54585, AT4G30040, AT1G10417, NIT1, SRS6, VLN3,
AT3G09320, TCH4, AT4G33660, ANAC026, MIR405d, AT5G28240, AT5G57270, AT3G03790, AT2G24460, AT2G28400, BETA-VPE, AT3G42245, YUC1, AT3G29050, AT2G01870, AT1G49290, AT1G61060, AT1G73160, AT3G27865, WRKY23, AT4G29103, AT3G44760, AT5G43755, AT2G24390, AT5G47610,
ABCA11, IBH1, AT2G28090, MYB4, AT3G59460, PAPS3, AT5G10820, GH9C3, AT2G35280, AT4G37420, IQD3, AT3G30213, LCR55, OEP16-1, AT3G04830, AT5G21280, AT5G59600, XDH1, AT5G50740, AT2G32415, AT1G47271, AT4G27290, GRXS13, VSR7, AT2G15045,
AT2G42300, AT4G03380, RALFL22, BGAL16, SCPL34, BIG, AT5G03435, RRA3, ZWI, AT1G52140, AT3G52350, AT3G13226, AT3G05900, AT5G37440, OTP80, ILR3, MAD1, AT1G08440, AT2G06880, UXS6, AT2G41830, AT4G26350, ML5, LARP1a, AT1G44224,
AT1G33230, AT5G37840, HB53, ERD3, AT5G32605, NUDT11, TDF1, AT1G15450, LSH1, FBH1, AT5G37460, AT5G39473, NRT2.3, AT1G64330, EMB3144, AT3G11165, AT2G17000, AT5G01170, AGD8, UMAMIT31, AT5G24940, UMAMIT4, IMPA-5, AT3G59160, AT1G66830,
emb2204, AT2G25130, AT2G15760, RLP23, AT4G00920, CDPK9, AT3G28810, AT5G37200, PIF3, AT4G39955, MYB115, AT2G06822, AT1G49010, WUS, AT1G77480, bHLH11, APS2, AT3G60470, AT3G46690, AT2G45460, AT4G27390, AT3G59200, PIRL9, AT1G43030, BUD2,
AT2G25190, AT5G37550, CRK36, AT1G20180, ELP, GSTU24, AT4G36550, AT2G25380, AT1G76350, AT3G25550, AT3G61035, AT3G42622, ABCC10, AT2G13590, AT1G48540, AT1G76830, AT1G52450, GNL2, AT3G18620, DIM1A, AT3G50337, RLP47, BSK9, KCS18, NPY3,
GIK, EXPA2, IDA, AT5G52890, PTL, AT5G41800, AT2G17030, AT3G59840, AT1G27670, AT3G62422, CKI1, G3Pp1, AT2G01920, AT3G13590, DFB, RHS19, AT1G78520, AT5G63990, AT4G09965, AT4G00200, FRO1, AT4G16540, AT5G44550, YLS5, AT1G21950,
AT4G13615, AT4G28570, EXO70D1, PSRP4, CYSD2, AT1G33530, EMB2730, AT5G57750, ETR2, SmD3, AT5G42010, AT5G25600, AT4G29020, AT5G34839, AT1G28690, AT1G45110, AT1G75190, NPH3, AT2G39870, AT5G35830, PR5, AT3G46500, AT3G60560, AT5G37160, AT1G72640,
AT2G04300, AT4G29120, AT5G66440, AT3G48510, AT5G54820, AOX1A, AT5G37970, PIMT2, DAW1, AT5G24810, AT2G10530, AT5G01890, AT1G49730, HDG10, AT3G19615, AT1G74990, AT3G49950, AT2G13420, AT5G12400, AT5G52680, SEC5B, AT3G52520, AT2G02660, AT3G61360, AT5G62460,
AT5G04885, PK1B, AT5G13181, GGT3, PIP1;5, APG9, AT5G34866, NAC023, AT1G29600, CDPK2, AT2G27500, AT3G62650, AT2G44700, PLIM2a, NAPRT2, AT1G62981, AT3G15490, CHX9, TRM15, AT2G17580, AT1G11160, AT4G28480, RNS2, AT4G03620, AT5G04250,
AT5G25585, FRO8, VSR5, GSTU12, AT2G38840, AT3G49450, AT1G09812, AT5G24340, RALF1, AT2G19200, AT5G54760, AT5G44255, KNATM, AT5G40460, AT1G53420, AT2G01130, ATUBC2-1, AT2G17695, SOL1, AT2G05760, CDSP32, MYB41, PLC2, AT1G49000, MAP70-1,
AT1G57580, AT4G31000, EMB3113, AT1G11620, AT5G65687, AT4G34760, AT1G47340, AT1G51350, AT2G11235, AT1G16170, NodGS, ERF2, MBD7, AT5G54540, AT1G29730, AT1G69080, KNAT6, AT1G12870, AT3G20300, HAI2, AT1G75260, AT3G24240, AT2G03470, PP2-A11, AT3G47240,
ABCB14, AT4G06646, GILP, AT3G61400, AGP21, AT4G19610, AT1G68250, PECT1, AT2G31130, EDA12, CYP709B2, DRM1, AT3G32383, CYCD7;1, ICME-LIKE2, AT4G22770, CYP709B1, GATA4, AT4G21437, AT1G25550, AT5G14980, EMB506, AT1G43886, AT4G25870, PFA-DSP2,
XBAT35, AT3G06145, AT2G20100, AT1G69860, AT4G02830, AT3G44150, AT5G64030, AT2G42450, AT5G45410, AT2G25605, AT3G23770, AT2G16450, ABCG10, AT2G16800, AT5G03480, YUC7, AT3G29572, AT5G07360, AT5G41190, AT4G36105, AT1G80450, AT2G25409, AT3G03880, AT1G54230, AT5G58810,
AT3G06530, EMB2756, AT3G49350, JAR1, AGL39, AT1G14130, AT5G25560, AT1G06650, AT4G15260, AT1G13635, AT2G19100, RGF6, AT5G62780, AT3G50380, ESP, ENH1, AT2G43745, IPT1, AT1G69480, AT4G15450, AT3G22030, AT1G76190, AT1G12600, PGSIP1, AT4G02950,
AT4G13590, WAKL1, AT2G32750, AT5G17540, AT5G26090, RHD4, AT3G03570, AT3G02300, AT2G05280, AT5G56770, AT2G47090, AT2G45040, AT5G43180, AT4G19110, CHX10, GLDP1, AT5G13940, AT4G30970, AT2G44340, AT3G59068, AT3G16560, AT3G30440, AT4G07740, AT1G67720, AT1G68440,
AT4G32060, AT1G08160, RD21A, HB34, AT4G01380, AT1G20720, AT5G43403, WHY1, SPIK, AT2G17845, AGL82, AT1G66010, COPT5, AT1G02960, AT5G36270, AT4G23960, AT4G36120, GLYI8, AT4G38070, AT5G22555, AT1G66210, ABI3, AT1G48510, CPL1, AT2G22200,
MYB107, AT2G41970, AT1G73320, BAP2, XERO1, AT3G58300, IDD12, ACA9, GRP2B, AT2G40990, AT4G13050, AT3G06210, AT3G55550, AT3G45480, ATSAC1B, PERK11, AT1G71000, AT2G36470, AT5G54148, NAKR3, AT1G12890, AT5G44940, AT4G02870, AT3G51057, AT5G35073,
AT2G31271, POK1, AT1G24570, AT1G74410, bHLH071, AT5G23970, AT5G44555, AT4G11580, AT3G45540, AT4G27220, AT5G33360, PK3, AT5G53800, CLASP, EDA18, ELF7, AAC1, SBT4.12, AT5G46040, MYBL2, BOP1, AT2G41750, AT3G44262, AT3G15330, RBP1,
AT3G26930, ABC4, AT3G13350, PHS1, AT1G72810, AT2G37070, RLM1, HTA13, AT5G60650, UGT73D1, AT3G50940, AT2G33720, GLP4, TBL10, AT5G62900, AT4G17210, CYP89A9, AT2G29360, PSK2, GGPS6, AT2G44130, NPR3, PMDH1, AT3G44100, ISU1,
AT4G23520, AT1G09110, YUC8, SQE2, AT1G19810, AT1G63600, AT3G05940, AT3G50695, LINC4, DMP7, RABH1a, XTH11, AT4G03876, RECQSIM, AT4G35905, AT1G11710, MYB19, OPR2, AT1G58230, AT4G00780, CAX3, PUB9, AATP1, AT1G72180, AT3G22136,
RPN10, AT4G21630, AT5G64250, ATK1, AT5G14210, DCL3, AT5G08270, BAP1, emb1507, AT3G28550, PIRL1, AT1G49570, AT5G55896, AT5G53930, MYB83, RLP39, AT2G03980, AT4G14240, EGL3, AT2G31018, BRG3, AT3G17080, PDLP6, AT1G47350, AT2G37800,
XTH28, AT4G12160, PKS1, BIP3, AT5G62950, AT5G55980, AT4G12432, RTL3, AT1G32520, AT2G26490, GHS1, EDA5, AT3G57680, AT4G32240, AT1G29480, AT2G33845, MNS3, AT5G25360, AT5G35370, AT5G61800, TH8, AT1G60060, AT5G01320, AT4G22305, SOB5,
AT4G10480, bZIP42, AT3G28880, AT4G34180, NEK6, AT1G22750, AT3G58920, CYP81D2, AT1G67820, PBL1, MRN1, BSK2, AT3G09735, AT1G30320, AT3G45390, AT5G67290, NPY5, AT3G42150, AT2G32970, AT1G13448, AT3G44980, SUMM2, CRF11, AT1G20520, AT3G49140,
AT5G06800, AT2G35570, AT1G26916, DCP5-L, AT3G21080, MAP65-8, AT5G43390, AT5G38030, AT4G25940, AT5G35460, CSN5A, AT3G54290, CAP1, GH3.4, AT2G06940, AT2G31141, AT2G27480, AT5G04550, AT1G20320, AGL38, ERF53, AT4G02030, AT1G33840, AT5G41740, AT1G24212,
WRKY66, COBL5, CP31B, AT3G16780, AT1G31370, XTH32, AT3G28610, BPC1, NSP3, ERDL6, SK5, SIAR1, AT2G24140, AT5G38900, AT4G12670, WAG1, ATATH8, AT1G20690, BG3, AT1G74440, AT5G44730, NTRB, AT1G19260, AT5G19970, AT5G02930,
RGTA2, AT2G02830, AT4G29200, MT1B, AT1G30440, AT2G03850, AT3G15300, AT1G65483, AT1G13780, AT1G03520, AT4G22400, AT2G29590, AT3G15960, AT1G47885, AT2G44380, AT5G57230, FAR6, ZIP3, AT2G33350, AT5G28525, CNGC15, SZF1, PP2CG1, AT5G34848, AT1G42240,
CSLB04, cPT9, AT1G21530, AT-HSFB2B, AT3G12850, AT4G21260, AT1G54200, AT4G33640, AT5G39540, AT5G63220, OCT1, AT2G04036, AT1G72270, AT1G51990, NIG1, AT5G15022, RAV1, CNGC18, GRL, AT5G62840, FRS6, AT1G28695, AT1G34660, AT5G04910, AT2G04400,
AT3G14390, AT5G08230, CIPK12, AT2G07000, BGAL10, AT1G45000, AT1G10530, AT3G18450, AT1G26410, AT5G42940, PDF1.2c, EXPA17, PMAT2, AT4G23760, AT1G51750, AT1G30700, AT5G55150, FUS3, AT1G61850, AT3G24360, AT2G16405, AT1G46552, AT4G30170, SHH1, PRA1.F1,
AT1G43575, AT3G49960, TIP4;1, SOT12, AT3G33124, AT5G65274, AT1G31983, AT1G23724, FLA16, AT1G21990, CRCK1, PID2, AT5G06278, FDM3, AT5G52050, MYB97, AT3G05320, AT4G39840, AT4G33560, AT3G07250, AT2G07687, AT1G63950, ABCG42, AT2G18820, UGP3,
SDG29, AT4G32560, CYP71B9, AT1G51210, AT1G52000, CYP96A2, AT4G36988, AT2G15740, CERK1, AT3G61290, UGT75B1, DG1, AT5G05600, AT3G31970, AT1G19990, TT4, AT1G78620, XLG1, AGL95, SBT4.13, AGL103, AT2G33255, AT5G17720, AT3G13370, AT1G53060,
AT1G67270, AT1G52565, PGM, AT1G63100, SNG1, ML2, FUS12, AT4G01960, FMO GS-OX1, AT1G28327, AT4G06497, RABC2A, ACAT2, AT1G75800, FAR1, ADK2, AT3G47230, GSL05, AT3G17500, AMT1;2, PA2, AT1G69910, TPP2, UBP3, AT1G54220,
AT5G22470, BEE1, IQD19, GPAT7, ATPUP20, AT5G38850, AT3G18845, AT4G39380, AT1G23270, AT1G20500, AT3G05165, TPS3, AT1G22470, CYP96A11, FIO1, AT4G31115, AT5G29562, AT5G46160, ABCI14, CYP86C1, FRD3, AT3G29431, AT2G11345, ARF11, WHY3,
AT2G27228, AT5G15700, AT5G60700, NADK3, J20, DAR5, AT5G53900, AT3G01030, AT5G60580, AT5G50150, PAKRP1, BAM4, CCoAOMT1, GK-1, AT5G42500, LLG1, AT3G56580, AT5G51670, LURE1.3, RLP35, MYB74, PAP26, AT4G35360, JAZ7, LPR1,
AT3G15770, AT5G52480, CASP5, AT5G05598, MIR168a, ARR3, WRKY26, AT2G06980, AT5G15560, AT2G39782, EXO70E2, AT3G19540, AT4G14200, AT5G65500, AT5G57345, HDG7, AIRP1, VRN1, AT4G22758, AT4G10010, MIR837, AT1G06980, HK1, VIN3, CXIP1,
AT1G73440, DBE1, AT4G10360, AT5G07640, EXP3, AT5G57960, MIOX2, AT2G22080, ENODL20, APX6, 3BETAHSD/D1, LBD11, AT2G28960, MYB119, AT3G21810, SGR5, ABCB7, AT3G18670, AT1G62650, AT3G63360, RMA2, AT4G04980, AT5G55050, AT5G51980, AT4G30050,
ATG8H, PIA1, AT3G30520, AOX1C, AT4G12180, ECA2, AT1G16320, AT2G37910, GPAT8, AT1G51110, AT2G46250, MP, AT4G37250, FMO GS-OX3, AT5G22340, ATXR5, AT5G34832, CRY1, AT1G49390, AT3G04200, AT5G47590, PIP2E, AT4G12450, ckl8, UGT74E2,
AT1G47980, AT3G29792, AT1G22900, NOXY38, AT5G08400, UMAMIT34, AT1G72800, AT4G17000, ABCG9, AT1G66500, UGT73B3, AT5G24180, SCRL26, AT2G27180, AT1G18610, AT2G25220, OXP1, AT2G22460, VAMP724, AT4G33905, AT2G40910, UMAMIT41, AT5G02760, AT4G26990, AT2G23945,
AT5G11730, AT4G37820, RGTA1, AT1G57840, AT2G20790, PUR7, NAC073, CRK18, AT5G49280, AT3G19055, AT5G27550, PHT1;2, AT4G26180, AT5G58390, AT3G43180, CYCB1;1, AT2G37150, AT1G71690, MSL4, AT3G21120, PLL2, HB16, AT4G10660, AT1G63980, AT4G11200,
IQD11, AT4G00893, GNL1, AT3G58380, AT2G18330, AT4G34500, HB4, AT1G52490, AT5G47530, AT1G23050, PYR1, JP630, CTF2B, AT5G35760, PUM14, AT2G05060, AT1G72480, AT1G33020, AT5G38520, AT2G29860, AT1G29580, AT4G00500, AT4G37030, AT3G32031, AT5MAT,
AT1G24270, AT5G17470, AT5G46295, AT1G12211, AT3G43510, PRR9, AT2G44230, AT5G09570, PIFI, IAA10, AT1G24220, AT4G16745, GPX8, AT1G17345, AT3G08680, AT1G31150, AT4G31030, CLE9, RLP31, AT5G18350, AT5G28605, AT4G06571, AT3G13130, KAI2, BME3,
AT5G36228, AT1G27285, AT3G58020, AT2G21860, REM1, AT5G03320, AT5G53780, AT5G28927, AT5G57460, AT1G26130, AT5G46710, AT1G43010, AT3G61280, AT4G30370, CHAL, AT5G61490, AT1G60300, EXO70H8, AT5G23480, AT1G26390, AT1G51130, AT3G17280, AT3G09160, PMT6, AT5G10310,
AT1G51080, AT4G35370, AT3G14360, OPT2, AT1G35200, AT3G19790, AT2G20970, AT3G59800, CYCP4;1, PSAT, AT1G29475, DEG15, AT3G25510, AT2G19910, AT5G46915, ARG1, WRKY6, ABCG23, AT1G74320, PGR7, ACOS5, OCT6, SPL12, ARR11, ATLIG4,
APX5, AT1G27040, AT1G13880, UBP11, AT3G22440, AT5G07080, PHO1, AT1G49050, LBD27, AT1G34480, TPD1, AT1G62210, CRF3, CYP79B3, AT3G53402, AT1G62970, AT3G29185, AT1G26800, RIP2, AT1G16858, AT4G32340, AT1G03457, AT3G51050, ABCG39, AT1G60410,
AT2G05490, AT3G25290, AT2G33420, AT1G77660, AT1G43040, TPPG, AT5G35960, HTA12, AT4G27700, AT5G09560, AT1G26610, PLL4, FRS3, HVA22A, TPPF, AT3G50900, AT2G40200, AT1G75210, LOH2, AT2G37960, AT5G52610, AT1G34280, AT3G61560, AT5G54200, CALS5,
CSI1, AT1G33290, AT3G62190, AT1G64910, AT5G57580, AT5G23920, BRXL1, AT3G27340, AT4G04547, ATL43, CYP79A3P, RTFL11, AT1G14770, AT3G52330, AT3G46840, GCL2, AT5G44590, RPL24, PHR1, AT5G01950, GLTP3, AT5G65120, IQD7, ELP6, AT1G73760,
AT4G10050, AT2G14550, AT1G67650, AT1G08040, AT1G09390, AT5G28480, AT3G51750, AT1G22580, AT3G56770, AT2G21385, AT5G21535, SULTR2;1, URH2, AT4G20250, AT2G30230, AT1G70200, RPL, AT5G10950, AT1G45688, MYB33, PSKR2, AT1G65032, PRAF1, AT2G17300, AT1G03730,
RUG1, AT1G46840, AT3G46850, AT1G17010, AT4G10200, AT5G22100, AT3G26610, AT4G32050, AT4G02100, PnsL3, AT5G55860, AT3G25660, AT1G14940, ABCC4, AT4G19430, AT1G05220, AT1G13640, AT1G61460, AT5G18750, AT1G15680, sks8, UBP25, BSK6, AT3G29153, PORA,
VLN2, AUR3, DD18, AT3G14172, PARC6, WRKY50, AT2G25185, UMAMIT35, LOB, AT1G63540, TT2, AT5G16590, NDL2, AT5G24879, AT5G47306, AT3G51890, AT5G56050, AT1G09370, AT5G66052, AT4G00752, BGLU24, AT5G56690, ELF9, AT1G19530, AT5G56975,
AT4G26950, AT3G30790, AT5G42660, AT1G47780, AT4G05160, CIPK21, PSAE-1, AT1G05150, HB24, SBPASE, AT4G03580, NIP3;1, VSR2, AT3G45190, c-NAD-MDH3, AT1G15900, SUC8, SCPL9, PUB12, AT3G50376, KNU, AT3G62850, MYB104, AT3G59580, AT3G44630,
ABCC5, SMC6A, AT4G17580, MEA, PPI2, AT5G38570, AT1G60110, RLP3, AT2G05518, AT3G05220, AT5G25280, CCT1, MLO13, AT1G61400, AT2G31110, AT1G70185, XRCC2, Phox1, NET2D, AT2G14570, MUB1, AT2G18540, AT2G34030, AT3G09720, 2-Cys Prx B,
CYCP4;3, EIF2, COBL11, GATA11, NRT2.2, ZFN3, AT1G13200, AT4G14730, JRG21, AT2G05750, NUP1, AT1G62630, AT5G40640, PTF1, ATRER1C1, TFIIB, AT4G33500, AGO9, AT5G56560, AT5G14130, TOM20-1, AT2G10260, VPS28-2, AT3G03852, AT1G20750,
CPSF100, AT5G25080, AT2G05920, CYP71A12, AT1G65690, AT4G33230, AT3G01750, AT1G65240, AT1G23610, AT5G15140, AT5G03377, EMB1241, AT2G38680, AT4G11040, EDS1, ACL5, NFC5, BRI1, AT5G66890, AT2G18480, AT3G58820, AT5G18407, AT4G01350, AT1G62690, AT3G28370,
TOC159, AT4G39970, CYCA2;4, LOL1, PHB, PUT2, MBD3, AT5G35341, AT1G78730, AT5G38510, AT2G04050, EULS3, NAC047, AT2G17043, AT3G55640, AT1G30910, GCR1, AT5G14011, RH39, PP2-B15, AT3G30745, SRO4, AT4G22265, AT5G26130, TGH,
ABCA5, AT1G77890, AT5G28310, SEF, AT4G07720, MSRB9, AT1G58220, AT3G47610, AT5G52790, AT5G64190, IDD4, AT5G41550, AT5G33405, AT5G54480, AT1G09195, AT2G22890, AT2G29610, AT4G25610, AT5G37210, APL, AT4G23870, CID12, AT5G18970, RGS1, AT1G67000,
AT4G19190, PMT2, IPT8, AT5G49780, CRF7, AT5G24200, AT4G13215, MYB80, AT1G62160, AT3G30749, SFH3, AT5G42570, TT12, bHLH38, AT3G28010, AT3G61900, AT3G48400, AT5G27120, AT3G25573, AT5G28894, AT1G64700, AT3G44005, WNK9, AT2G46630, AT1G79240,
AT3G24530, CSD2, AT1G53560, AT4G00160, AT5G03580, MEE34, NLM1, NEK1, AT1G17360, AT3G48210, MIR319a, YUC9, CMPG1, TBL3, UGT78D3, CYP86C4, AT5G65950, AT3G49970, CYP704B1, RAD5, CIP8, AT2G13547, CAX4, PUM10, AT1G61960,
PGP10, MLP168, AT4G11170, AGL51, SDG38, AT3G15720, TPR16, AT5G42505, NLP7, AT1G80030, AT1G28700, AT1G13380, NET1A, NDF5, AT1G56670, AT4G19050, SCPL32, RABE1e, AT1G34050, NAC074, MT1C, PSK1, AT4G31810, NRT1.6, AT3G06125,
AT1G66820, XPB2, AT5G48690, AT3G15115, AT4G29450, AT5G43455, CYCH;1, AT3G11470, AT3G04660, ERD7, BGLU6, AT2G06930, AGL83, AT1G69360, AT5G49350, RPM1, AT1G15850, AT1G31870, AT5G66070, AT1G57550, EC1.4, CLE11, AT2G46050, AT5G32072, AT1G59550,
GER3, PLR1, AT2G36710, AT5G53960, AT3G58140, AT5G29210, AT5G16090, AT2G26800, AT5G56610, BIR6, CRK2, AT3G07730, AT5G35640, NAC011, NAC024, AT2G29870, AT5G25530, CPUORF47, AT3G26480, CYP71B34, AT5G17847, AT3G48650, AT1G79420, AT5G55270, ARD3,
AT5G23180, CAF1b, AT1G34575, KAPP, AT3G16530, AT4G01290, AT5G55450, PIR121, AT3G61490, AT1G52810, AT3G28923, GRP3S, ABCB21, HEMA1, AT5G60060, WRKY29, HVA22D, Iqd4, AT5G46220, AT1G55430, RKD2, MUB4, AT2G34910, AT1G27260, PERK9,
AT5G07800, AT1G67340, GEM, AT1G31935, PLDBETA2, MEE14, AT3G07310, AT2G24310, HMA4, AT1G76980, AT1G01260, AT5G37476, GRF11, MRE11, AT1G75200, AT4G29030, bZIP58, AT1G64320, AT5G64130, AT1G21420, AT1G65140, CCR3, AT3G56520, AT1G60010, AT4G33830,
AT4G30790, AT1G43910, AT5G45790, AT1G63170, AT1G75730, MIR843, AT3G50230, TOP1ALPHA, FACT, AT2G19080, AT2G28570, AT2G36180, AT4G32860, AT3G57100, CESA5, AT1G61160, AT2G43150, AT2G37540, AT5G40830, FMO GS-OX5, FT, AT3G30170, AT5G01130, TET9, AT3G05620,
OVA6, EHD1, AT4G12220, NAC046, AT2G32490, AT5G61990, AFP1, AT3G30839, AT1G27930, AT5G21940, AT5G11350, RHL1, AT1G30180, AT5G48510, AT5G63060, AT3G52220, AT5G19473, PSAG, AT1G56400, AT1G18382, AT2G29250, AT4G06529, AT1G49310, XLG2, AT1G04970,
HAK5, AT4G25235, AT5G65380, AT5G18980, AT1G21340, CYP94B1, AT3G49520, SLAH1, AT5G15640, AT5G33420, AT1G77910, CPK5, SBT3.3, AT2G37110, AT5G24740, AT5G44920, GLN1.3, VRN2, AT-HSFA5, ABCB5, AT5G03620, AT5G23250, TLP3, ULI3, AT5G04267,
AT1G20490, WNK2, AT5G41265, AT1G51520, TPX2, AT1G62530, AT1G31960, FBP7, VIIIB, AT2G45700, AT3G29520, RR12, AT1G05040, AT5G44040, ROT4, AT4G05497, AT3G42090, AT1G20640, CHX17, CNGC4, AT1G33600, SIGA, AT3G49840, AT1G59660, AT4G23540,
EIF2 GAMMA, ROPGEF9, AT5G02640, CYP705A3, AT1G70020, AT1G77885, AT4G37080, AT5G47050, AT2G33650, AT1G19840, ATSRL1, AT1G68220, ROP2, AT5G19630, SWEET3, AT3G28700, AGP1, RGP3, COR47, AT2G45720, ACS8, AT4G15545, AT2G15850, AT5G52130, AT3G52527,
RR19, CYP71B13, AT2G01300, CDC20.1, AT2G23270, AT3G61500, ZR3, AT1G53440, A/N-InvC, GR-RBP1, AT1G29465, SPL, AT2G07363, AT1G23580, SUS6, SYTB, CESA1, AT5G11660, HAP2, AT4G22066, AT1G52390, AT5G24080, AT5G01215, AT2G44970, CYP71A15,
AT2G28085, PMH1, RALF23, SHY2, KICP-02, AT4G35025, AT3G44370, AT5G65305, AT4G40070, AT4G00872, EXLA1, AT1G55550, DAF1, AT3G56760, AT2G01780, AT4G30250, AT1G10690, AT5G58740, AT3G57910, AT4G17480, AT4G39570, RGLG4, AT2G47740, NAC052, AT1G17910,
AT5G12280, VTE5, AT3G49305, AT3G45760, AT4G36010, AT3G30212, AT4G06635, AT3G56275, AT5G11650, PPa5, EIF3C, MKK10, AT5G35450, LTI65, TAS1C, AT1G60640, HSD5, AT1G22067, AT2G28970, LAX3, CHX27, LPLAT2, AT4G01810, EGY2, SAUR9,
AT5G42203, AT2G30940, AT1G78500, Mfl1, DRP4C, CSLD5, AT1G10330, AT3G50390, SEX1, AT1G61390, APC4, GDI2, RSZ22, ROS3, MYB61, SOX, AT1G76970, AT1G12330, AT2G30530, ZAT6, AT5G19090, AT2G16840, VEL1, AT4G17790, AT2G25950,
AT1G09310, CIPK8, AT5G19060, AT3G09510, AT5G46010, AT3G54130, AT5G27247, SYP73, AK-HSDH I, AT4G18580, UBP24, APY2, TED6, AT1G01130, AT1G70110, WRKY11, PD1, AT5G18140, EXO70H6, AT1G56300, CRK16, GLIP1, AT5G57150, ABCG40, AT1G19470,
SIK1, TEL1, AT2G34890, AT5G51630, AT4G00975, AT2G27750, ACT8, AT5G47460, AT1G53820, NAP7, PDE337, PCFS4, UPL6, CYP708A1, AT2G41330, AT4G11610, ATPXG2, AT5G56160, GLTP1, AT2G34010, AT1G29380, AT1G14160, AT4G11730, ASG4, MLO14,
AT3G14395, AT2G34580, AT5G39995, AT5G28180, AT2G34740, PCB2, AT5G34835, AT5G25050, RHS14, AT5G45510, AT1G29100, AT5G41750, DR4, AT1G52430, AT2G05635, AT5G57040, AT5G40275, OHP, MYB20, CJD1, AT1G23170, AT5G12920, AT3G11964, AT3G43580, AT2G22060,
AT2G46170, LAS1, AAP3, AT3G46890, AT3G26380, AT5G51845, AT3G43123, AT1G28120, AT3G42178, AT2G21980, AT1G19420, AT3G56360, AT5G49960, AT4G26965, BRG1, AT2G17540, CUL2, AT1G30935, AT3G23175, CRK3, SDG4, LAC12, TRM23, AT4G10150, AT1G53760,
AT3G49310, GAPB, AT2G33796, ABCA4, AT1G48400, CIPK5, AT1G45015, AT1G51580, AT1G06170, CZF1, AT3G49890, CIP111, AT5G12060, RH8, AT5G37650, AT5G02590, FRO5, AT2G06920, AT4G11440, MYB58, AT2G42960, AT4G17700, LHT2, GXM3, AT1G17310,
AT3G24420, AT4G00990, AT2G31981, ABCG33, AT1G53625, AT1G05990, SYTD, AT3G05935, AT5G36260, AT3G13160, AT5G40880, CDKD1;1, AT1G13608, PAP28, MIR868, AT2G12400, AT3G04900, AT3G42722, AT3G20460, AT3G02715, AT2G13460, AT3G48745, AT2G46780, AT1G67020, AT1G21525,
ACLA-1, AT1G77340, AT5G15400, AT1G36110, AT1G74820, AT1G34530, CESA6, SAUR24, AT4G00236, AT3G02370, AT2G13623, AT5G48740, PAP3, AT5G02060, AT3G13277, AT5G06470, RHF1A, AT1G03320, AT4G30390, AT5G39520, AT5G44410, UBC32, APT5, AT3G53810, AT4G11745,
AT3G09930, EMB2762, AT1G47578, PLDEPSILON, PGSIP4, AT1G21000, DAZ1, AT4G00342, UGT74F2, AT3G61790, STRS1, AT3G13700, AT2G01560, BLT, ATBRXL2, AT5G17590, GLR1.3, LECRKA4.1, AT1G38440, AT4G05380, AT2G19180, AT5G19720, AT1G48280, PUB8, AT1G35465,
MRPL11, HMGB3, AT5G66755, PSKR1, HEC2, TPS1, AT2G02590, AT1G49200, CRK23, AT5G56400, AT3G21920, AT2G03970, AT1G80831, ATL63, AT5G25340, AT1G72590, AT5G65290, AT3G54390, CYP81D6, AT1G28135, AT3G01830, AT5G41530, SHV2, AT1G54980, SAUR15,
AT5G08090, AT4G36510, AT5G17630, NTMC2T6.1, AT5G07790, AT1G13485, AT4G03590, AT5G65533, AT5G36960, GATA12, U6-29, MES1, AT5G47150, AT2G41610, AT1G69510, UMAMIT25, LAF1, MRH1, AT3G12420, ABCC7, MIR399c, PYRD, AT2G33090, PLC5, WAK4,
AT5G60615, COBL10, AT2G07070, PGL1, AT1G52790, TBL19, AT1G65170, CCX4, PHT1;4, AT5G27889, AT5G37560, AT2G03410, AT1G21975, AT3G18680, AT4G08135, TRA2, ABCF2, AT3G11405, AT4G16855, AT5G64110, AT3G60780, AT1G32763, BLH11, MIR166e, AT4G09530,
AT5G09960, HKL1, RABB1a, APT2, CIP4.1, AT2G27770, AT4G02860

Transcription factor: NAC071 (AT4G17980)
